# response to laminar fluid shear stress

Organism: Rattus norvegicus
Source: Gene Ontology annotations
Aspect: biological process
Evidence codes: IEA electronic annotation; IEP expression pattern; ISO sequence orthology

Any process that results in a change in state or activity of a cell or an organism (in terms of movement, secretion, enzyme production, gene expression, etc.) as a result of a laminar fluid shear stress stimulus. Laminar fluid flow is the force acting on an object in a system where the fluid is moving across a solid surface in parallel layers. As an example, laminar shear stress can be seen where blood flows against the luminal side of blood vessel walls.

Genes annotated directly (12):
- Ncf2 (neutrophil cytosolic factor 2): involved in, IEP PMID:19353375
- Tgfb2 (transforming growth factor, beta 2): involved in, IEP PMID:16217485; IEA
- Abca1 (ATP binding cassette subfamily A member 1): involved in, IEA; ISO
- Adam9 (ADAM metallopeptidase domain 9): involved in, IEP PMID:11156854
- Ets1 (ETS proto-oncogene 1, transcription factor): involved in, IEP PMID:18636553
- Serpine1 (serpin family E member 1): involved in, IEP PMID:16500919
- Tgfb1 (transforming growth factor, beta 1): involved in, IEP PMID:16217485; IEA
- Ace (angiotensin I converting enzyme): involved in, IEP PMID:9048650
- Smad7 (SMAD family member 7): involved in, ISO
- Tgfb3 (transforming growth factor, beta 3): involved in, IEP PMID:16217485; IEA
- Klf2 (KLF transcription factor 2): involved in, IEP PMID:16466697
- Smad6 (SMAD family member 6): involved in, IEA; ISO

Further genes annotated to more specific terms (5):
Klf4, Ass1, Mapk7, Nfe2l2, Xbp1

Identifier: GO:0034616
Parent terms: is a response to fluid shear stress
Child terms with annotated genes: cellular response to laminar fluid shear stress (6)
